Organism: Homo sapiens
Source: Enrichr
Each entry lists genes read from a pathway figure of a published paper.

MYD88, STAT3, TRAF6, SMAD7, MTOR, NLK, TLR4 (PMC3025384 F2)
CASP9, CASP7, TRADD, CASP3, FADD, TNF, BID, CTSD (PMC3025468 F11)
RXRA, LPL, PDK4, TSC2, TSC1, CD36, MTOR (PMC3025764 F4)
TBX2, HCN4, BMP2, SCN5A, GATA4, CACNA1G, TBX5 (PMC3026729 F7)
SRC, SYK, CARD9, BCL10, MALT1 (PMC3026934 F2)
SMAD3, MYD88, SMAD2, SMAD4, NOX4, SIRT1, TLR4 (PMC4442291 F2)
UBE2C, VAPB, RPS21, RAE1, TOMM34 (PMC3031497 F7)
GSK3B, CDK2, AKT2, TSC2, MTOR, SKP2 (PMC3031501 F8)
SFRP4, FGB, HNRNPK, AHSG, APOA2, APOH, DBI, FGA (PMC3031560 F5)
RHEB, PTEN, TSC2, TSC1, PDK1 (PMC3031870 F1)
PEX5, PEX7, PEX6, PEF1, PEX13 (PMC6638267 F8)
BCR, APC, FAS, BCL2, BMF (PMC3032315 F3)
CARD11, APC, TRA, TRAF6, CD28 (PMC3032410 F7)
ARF4, ARF5, RCE1, PIN1, ARF6, SKP1 (PMC3032466 F13)
XIAP, TRADD, LTB, TRAF2, RELB (PMC3032584 F1)
TF, GDF15, STAT3, TRF, TFR2, HFE (PMC3033158 F3)
ATF2, JUN, TRADD, IRAK1, FOS, JAK3, RELB (PMC3033173 F2)
SMAD2, CASP9, NIN, APC, SMAD4, FOS, BAX (PMC3033602 F1)
PSD, STAT3, PTEN, COBL, FYN, CDC42 (PMC3035032 F3)
E2F1, PLK2, MYC, BAX, ID4, PML, MDM2 (PMC3035360 F1)
PAK1, WNK1, WNK2, WNK4, RAC1 (PMC3035565 F11)
FA2H, ARSA, GALC, UGCG, SMPD1 (PMC3035679 F4)
LTBR, TRAF3, TNF, TRAF2, RELB, NFKB2 (PMC3036178 F1)
TLR2, TLR1, STAT1, STAT2, IRF3, IRF9, TLR6, SIRT1 (PMC6810856 F10)
ECD, FAS, CILK1, FADD, MTOR, CD44 (PMC3038050 F1)
TRAF6, GAB1, PTEN, PDK1, DEPTOR, EGFR (PMC3038181 F1)
MYD88, STAT1, TRAF6, PTEN, MTOR (PMC3039708 F2)
TEC, MYD88, SYK, CARD9, MALT1 (PMC3039931 F2)
NRP1, SRC, ECD, GPNMB, ADAM10, EGFR (PMC6166407 F1)
MYD88, IRF3, TLR9, IRF7, TLR3 (PMC3918130 F5)
MYD88, IL6, XBP1, TIRAP, TNF, ATF6, TLR4, ATF4 (PMC3042531 F3)
PLN, BCR, CAV3, CAV2, CAV1, CD38, PPID (PMC3043094 F3)
INSR, RHEB, BAD, TSC2, TSC1, GRB2, PDK1 (PMC4720912 F2)
RHEB, IGFBP3, ATM, PTEN, IGF1, TSC2, TSC1, MDM2 (PMC3043245 F3)
SPRY2, GRB2, FGF2, RAF1, SOS1 (PMC3044050 F6)
EGF, TGFA, BRAF, GRB2, EGFR (PMC3047044 F1)
ATF2, MAF, VDR, JUN, KEAP1, FOS (PMC3047086 F9)
TGFB1, CD40, IL21, CD4, TSLP (PMC3047474 F1)
AICDA, MYD88, TRAF6, IRAK1, IRAK4, TRAF2, RUNX3 (PMC3047474 F2)
TBK1, IRF3, BTK, DDX41, TRIM21 (PMC5291771 F1)

Collection: PFOCR Pathways 2023
